Gene set: FGFR2
Species: Homo sapiens
Database: Harmonizome dataset Pathway Commons Protein-Protein Interactions
Description: fibroblast growth factor receptor 2. The protein encoded by this gene is a member of the fibroblast growth factor receptor family, where amino acid sequence is highly conserved between members and throughout evolution. FGFR family members differ from one another in their ligand affinities and tissue distribution. A full-length representative protein consists of an extracellular region, composed of three immunoglobulin-like domains, a single hydrophobic membrane-spanning segment and a cytoplasmic tyrosine kinase domain. The extracellular portion of the protein interacts with fibroblast growth factors, setting in motion a cascade of downstream signals, ultimately influencing mitogenesis and differentiation. This particular family member is a high-affinity receptor for acidic, basic and/or keratinocyte growth factor, depending on the isoform. Mutations in this gene are associated with Crouzon syndrome, Pfeiffer syndrome, Craniosynostosis, Apert syndrome, Jackson-Weiss syndrome, Beare-Stevenson cutis gyrata syndrome, Saethre-Chotzen syndrome, and syndromic craniosynostosis. Multiple alternatively spliced transcript variants encoding different isoforms have been noted for this gene. [provided by RefSeq, Jan 2009] (NCBI Entrez Gene Database, 2263)
Link: http://www.ncbi.nlm.nih.gov/gene/2263
Set type: interacting protein
Association: protein-protein associations from low-throughput or high-throughput protein-protein interaction data
Measurement: association by data aggregation

Genes (199):
VEGFA, IGLC2, ABI1, PDPK1, GNG2, LCP2, IRS2, GAB2, FGFR3, PDGFRA, GNG12, PRKCB, HLA-E, AXL, NEDD4, FGF3, CBL, IGLC6, PIK3CG, PIP5K1A, FGF13, PIK3R3, CD28, FGF16, PPM1A,
FGF19, PLCG1, PRKCH, BAIAP2, EGF, PIK3CA, PIK3CD, TYROBP, ERBB4, PTK2B, FRS3, EGFR, IRS1, FGF23, LAT2, FGF7, LRRFIP1, FGF2, LRRK1, FGF12, CD80, GNG4, PRKCD, FCGR2A, TEC,
IGKV4-1, SPRY3, CDC37, ITGA5, TXK, STAT5B, NRG3, PIK3R5, PIK3R1, ITK, EREG, FGF4, PIK3AP1, GNG8, NCKAP1, ANOS1, SRC, PKM, KL, PAK4, IGLC1, IGHG1, NRAS, PGR, AKT3,
GNB4, FGF6, PRKCI, HBEGF, GNG7, CYFIP2, IGHG4, FYN, STAT3, IGKV1-5, LYN, CCN2, PIP5K1B, KITLG, NRG2, KLRK1, FCGR3A, PLCG2, LAT, GNGT2, B2M, FGF22, PIP5K1C, FRS2, AKT2,
FGF1, VAV2, SH2D2A, ZMYM2, YWHAZ, HSP90AA1, FGF17, FGF8, IGHG3, APP, RHOA, GNG3, SPRY2, EPHA4, PIK3R2, GNB3, GNG10, PIK3CB, NRG1, KLB, CUX1, TREM2, PRKCE, GRAP2, KIT,
FGF20, HRAS, CNTRL, FCGR1A, PTPN11, WASF3, KDR, GNB2, CD86, MAPK1, MYO18A, FGFR1OP2, RAC1, CACNA1D, PDGFRB, SHC1, HGS, FGF11, TRAT1, BCR, WASF2, FGF14, SYK, WASF1, AKT1,
IGKC, GAB1, GRB2, MMP14, PRKCA, PTEN, PIK3R6, FGF9, KLRD1, ERBB2, UBC, GNGT1, BTC, FGF5, GNG5, KRAS, GNG13, PRKCG, VAV3, VAV1, SOS1, PRKCZ, SPRY1, STAT5A, TRIM24,
GNB5, BTK, IGLC3, PDGFB, FGF18, PRKCQ, CD3G, MAPK3, FGF10, CPSF6, LCK, ABI2, CD247, GNB1, IGHG2, GNG11, KLRC2, ERBB3, SPRY4, NRG4, BRK1, CEP43, CD19, PDGFA
